GO term: protein kinase activator activity
Species: Aspergillus nidulans FGSC A4
Database: Gene Ontology annotations
Description: Binds to and increases the activity of a protein kinase, an enzyme which phosphorylates a protein.
Identifier: GO:0030295
Parent terms: is a kinase activator activity; is a protein kinase regulator activity
Child terms with annotated genes: protein serine/threonine kinase activator activity (8)
Aspect: molecular function
Evidence codes: IBA biological aspect of ancestor; IEA electronic annotation

Genes annotated directly (3):
- ANIA_06288 (protein mobA): enables, IBA; IEA
- ANIA_09424 (cyclin-dependent protein kinase regulatory subunit CKS1): enables, IEA
- ANIA_10734 (putative translational activator): enables, IEA

Genes annotated directly: enables, IBA (5):
- rpp1 (ribosomal protein P1)
- ANIA_01370 (protein kinase activator mobB)
- sskA (protein sskA)
- ANIA_00655 (protein sepM)
- atg17

Further genes annotated to more specific terms (7):
ANIA_01335, ANIA_01779, ANIA_04981, ANIA_10640, hymA, rhbA, snf4
